BIOCARTA_EXTRINSIC_PATHWAY
Homo sapiens, MSigDB 2026.2.Hs, BioCarta pathways

Extrinsic Prothrombin Activation Pathway. Blood coagulation or clotting takes place in 3 essential phases. The first phase is the activation of a prothrombin activator complex. The second phase is the activation of prothrombin. The third stage is clot formation as a result of fibrinogen cleavage by activated thrombin. The prothrombin activation complex is formed by two pathways each of which results in a different form of the prothrombin activator. The extrinsic mechanism of prothrombin activator formation begins with trauma to vascular walls or extravascular tissues. The damaged tissue releases tissue thromboplastin also known as tissue factor (TF). The formation of a clot by this mechanism usually takes as little as 15 seconds. This cascade is initiated by the activation of factor X by TF and factor VII. Activated factor X combined with factor V, factor VII and TF constitutes the prothrombin activator. Calcium (Ca++) is required for each of these steps. The prothrombin activator in the extrinsic pathway is very similar to the activator in the intrinsic pathway. Antithrombin III inhibits the activity of thrombin and also the step leading to the activation of factor X. Antithrombin III is a hundred to a thousand times more effective when bound by heparin. Protein C is activated by thrombin and with the Protein S cofactor provides a strong negative feedback in this phase of clot formation. Disease Significance: Most of the clotting factors are formed in the liver. Diseases of the liver or damage to the liver can depress the levels of these factors in the blood resulting in excessive bleeding. Vitamin K deficiency can also result in a similar condition since Vitamin K is essential for the formation of factor VII, IX, X and prothrombin. Vitamin K is synthesized in the intestinal tract by bacteria.

Members (13):
- F10 (coagulation factor X)
- F2 (coagulation factor II, thrombin)
- F2R (coagulation factor II thrombin receptor)
- F3 (coagulation factor III, tissue factor)
- F5 (coagulation factor V)
- F7 (coagulation factor VII)
- FGA (fibrinogen alpha chain)
- FGB (fibrinogen beta chain)
- FGG (fibrinogen gamma chain)
- PROC (protein C, inactivator of coagulation factors Va and VIIIa)
- PROS1 (protein S)
- SERPINC1 (serpin family C member 1)
- TFPI (tissue factor pathway inhibitor)
